# PMC2920636__F5

Organism: Homo sapiens
Source: Harmonizome dataset PFOCR Pathway Figure Associations 2023
Set type: pathway

Molecular networks over-represented by E (Pathway Figure Optical Character Recognition, )

Genes (15):
ANKRD1, GRPEL1, MRPL2, MYC, MYCBP, PLAT, PLAU, PLAUR, PLG, PTPN2, RPL12, SLC2A1, THBS2, VEGFC, WARS1

Study: PMC2920636
Link: https://pfocr.wikipathways.org/figures/PMC2920636__F5.html
